# GO0051835 positive regulation of synapse structural plasticity

Organism: Mus musculus
Source: miEAA, miRWalk GO mature

microRNAs (7):
- mmu-miR-124-3p
- mmu-miR-133a-3p
- mmu-miR-17-5p
- mmu-miR-1a-3p
- mmu-miR-301b-3p
- mmu-miR-340-5p
- mmu-miR-758-3p
